MP_EMBRYONIC_LETHALITY_BETWEEN_SOMITE_FORMATION_AND_EMBRYO_TURNING_INCOMPLETE_PENETRANCE
Mus musculus, MSigDB 2026.2.Mm, Mammalian Phenotype Ontology

the appearance of lower than Mendelian ratios of organisms of a given genotype due to death of some, but not all of the organisms between somite formation and the initiation of embryo turning (Mus: E8 to less than E9)

Exact source: MP:0011107

Members (20):
- Eef1e1 (eukaryotic translation elongation factor 1 epsilon 1)
- Fgfr1 (fibroblast growth factor receptor 1)
- Bcas3 (BCAS3 microtubule associated cell migration factor)
- Zfp949 (zinc finger protein 949)
- Slc34a2 (solute carrier family 34 (sodium phosphate), member 2)
- Tnnt2 (troponin T2, cardiac)
- Ctdnep1 (CTD nuclear envelope phosphatase 1)
- Lig3 (ligase III, DNA, ATP-dependent)
- Pdcd10 (programmed cell death 10)
- Ilk (integrin linked kinase)
- Nhlrc2 (NHL repeat containing 2)
- Rgs4 (regulator of G-protein signaling 4)
- Smad4 (SMAD family member 4)
- Fgl2 (fibrinogen-like protein 2)
- Med1 (mediator complex subunit 1)
- Cops6 (COP9 signalosome subunit 6)
- Stim1 (stromal interaction molecule 1)
- Myl1 (myosin, light polypeptide 1)
- Gne (glucosamine (UDP-N-acetyl)-2-epimerase/N-acetylmannosamine kinase)
- Kmt2b (lysine (K)-specific methyltransferase 2B)
